AMP catabolic process
Sus scrofa, Gene Ontology annotations

The chemical reactions and pathways resulting in the breakdown of AMP, adenosine monophosphate.

Identifier: GO:0006196
Synonyms: AMP breakdown; AMP catabolism; AMP degradation
Parent terms: is a purine ribonucleotide catabolic process; is a purine ribonucleoside monophosphate catabolic process; is a AMP metabolic process
Aspect: biological process
Evidence codes: IBA biological aspect of ancestor; IEA electronic annotation

Genes annotated directly (1):
- NT5E (5'-nucleotidase ecto): involved in, IBA

Genes annotated directly: involved in, IEA (5):
ADA, NT5C1A, NT5C1B, URAD, XDH
